Phenotype: neuroblast NB1-1
Species: Drosophila melanogaster
Database: FlyBase phenotype annotations (phenotypic class, or the anatomical structure affected)
Description: Neuroblast that delaminates at stage 1 as the anteriormost neuroblast and generates the aCC and pCC neurons from its first ganglion mother cell (Schmid et al., 1999). In the embryo, one of these cells can be found in each hemisegment from S2-A9 (Birkholz et al., 2013; Urbach et al., 2016). There are some differences in its progeny between gnathal, abdominal and thoracic segments (Schmid et al., 1999; Rickert et al., 2018). In the larva, it resumes proliferation in all thoracic segments (Lacin and Truman, 2016). The neurons that develop from this neuroblast after larval hatching form postembryonic lineage 16 (Lacin and Truman, 2016).
Identifier: FBbt:00001371
Synonyms: lineage 16 neuroblast; lineage NB1-1 neuroblast; NB 16; neuroblast 16; neuroblast NB1-1; neuroglioblast NB1-1
Parent terms: is a stage 1 neuroblast; is a segmentally-repeated neuroblast
Child terms with annotated genes: abdominal neuroblast NB1-1 (1)

Genes whose perturbation gives this phenotype (5):
- D (Dichaete): D<87> PMID:12183372
- Egfr (Epidermal growth factor receptor): Egfr<f2> PMID:9693133; Egfr<f2> PMID:9693134
- insc (inscuteable): insc<22> (somatic clone) PMID:19782677; insc<22> PMID:12101099
- N (Notch): N<55e11> (somatic clone) PMID:19782677
- SoxN (SoxNeuro): SoxN<U6-35> PMID:12183374; SoxN<GA1192> PMID:12183372

Further genes annotated to more specific terms (1):
- mid (midline)
